hsa-miR-3065-5p
Homo sapiens, Harmonizome dataset TargetScan Predicted Nonconserved microRNA Targets

Link: http://www.targetscan.org/cgi-bin/targetscan/vert_70/targetscan.cgi?mirg=hsa-miR-3065-5p
Set type: microRNA
Association: target gene-microRNA associations predicted using nonconserved miRNA seed sequences
Measurement: association by computational motif search

Genes (615):
NPY5R, LIMD1, MRPL16, TXK, LTF, CAPRIN1, SH2D6, ADH5, SLC25A31, EEF1E1, SPAG11B, SETD9, SSX2IP, MRPS30, RBM7, CSTF2, ZKSCAN8P1, BRD4, PLK4, KEAP1, KATNAL1, ZNF92, RNF170, NUDCD1, SLC46A3,
DTNA, PDGFA, TMEM207, PDE10A, ABCA6, DCAF8L1, HNRNPK, WDR33, ZEB1, ZNF718, OLFM4, C15orf40, RNASE6, DNAJC15, MPZL1, TCEA1, FNDC5, TMCO1, ZNF709, SAXO6, CRACD, CNTNAP3B, NALF1, SAA2, SIGMAR1,
KDM3B, ETFBKMT, TGFBR1, PAFAH2, RLN2, NDUFAF7, ZNF585B, SAMSN1, DHFR, ATL2, SERPINB8, VSIG10L, LUZP4, TFAM, TRMT112, CCER1, EIF3A, SPTSSB, DUSP18, GBP2, CAT, SFXN2, TM2D1, SMARCA2, SOX7,
HOPX, C5orf22, KNOP1, POLR3G, TSPAN5, USP53, ZFP37, CLTRN, NELL1, RYR2, GUCY1B1, UBL3, TFB2M, USP8, APC, SNX30, TAGLN2, CCL2, ADH7, SMIM8, LZTFL1, ALDH1L2, LOC554223, PLAC8, RMND5B,
MINAR1, RELCH, MED12L, STRN, CEP83, FOXF2, ASPH, ERCC6L2, ZFAND4, ZBTB1, TPGS2, FBXO3, CDH1, RAD1, UGT8, VTA1, HOOK1, FZD5, TM9SF1, KCTD9, HGF, RWDD3, ARHGAP29, FRZB, LYST,
MRPL43, SLC19A2, SLC28A1, SOX30, CEP97, TP53TG3B, DHFR2, CEP76, NPAT, FPGT-TNNI3K, TRIM38, NDNF, PBRM1, CTDSPL2, TPX2, PPM1A, RBM44, DHX36, ZNF197, BMP3, TTC13, RASA1, RBM46, TGOLN2, KLHL8,
TP53TG3, SRD5A2, CNOT4, GPN1, EPPK1, ING3, ORC3, CRACR2A, WTAP, CNOT1, TIMM10, NEIL2, PICALM, RFPL4B, ACE2, APPBP2, FANCC, SLC30A5, ALDH3A2, CXCL8, ARMCX5-GPRASP2, NRP2, PCDH11X, ARHGEF2, LRRC40,
GPRASP2, NFIL3, KIAA2013, TCTN2, ZNF665, DNAJB11, LACC1, PLPP5, BMF, SUPT16H, CASP8AP2, CFI, PCDH11Y, ASTN2, BET1, DAZ3, ABCG2, DAZ1, DAZ4, DAZ2, PTGER3, OGFRL1, RIOK2, PMFBP1, MORC1,
TDRD1, UFM1, SP3, TRIM6, GEMIN2, ST7L, ATF7, CLHC1, ESF1, KIAA0825, RIMKLB, IFT70B, SELENOF, TBC1D32, MACC1, TRMT11, TVP23C, CD47, LRP12, WFDC13, TCAIM, NCBP3, AZI2, SMARCAD1, TMEM225,
ZMAT3, GPR75, SOX6, LOXL1, TASOR, KLHL20, TVP23B, CSF3R, FSD1L, HNRNPLL, RIOK3, EMD, SIGLEC6, GLUL, SNX15, HES7, ABCB7, CCDC150, LUZP2, NUTM1, LOC100505549, ZWILCH, CYP4B1, GNAQ, OTUD4,
PIK3AP1, CUL2, CARINH, THUMPD3, E2F1, ZDHHC17, COL4A4, ATAD2, TIMM21, XTBD1, MXRA5, TSEN2, AZIN1, SCP2, KDM4C, DCX, TBC1D1, EEPD1, FGFBP2, SOX1, CCR2, UGT2B10, PTGR3, NTRK2, GPR137C,
CDC42, L3MBTL3, SMNDC1, TSC22D2, TRA2A, PLSCR4, ZNF292, LRRC47, MARCKS, GGPS1, THAP9, CD1E, PRKDC, C1orf115, GOLGB1, ANO6, NUDT15, PIGH, CYP2U1, DOCK4, CPLX1, PER2, GOLPH3, ERC2, GNAI3,
SEC23B, MIER1, PIM2, GYG1, PUS10, PACC1, IRF2BPL, LRP2, PITPNC1, RANBP3L, SLC25A36, THNSL1, PRDX6, TRPM6, XPO6, AP3M2, TBC1D12, TMEM138, COL9A1, DNAJB9, FCRL2, SUCO, MAP3K2, SSB, SENP7,
CENPK, TSN, LRRK1, DIS3, DFFB, LRRN1, ST8SIA4, HERC5, BPTF, AKAP19, JAK3, BLOC1S6, CD55, CYP20A1, EPB41L2, PYROXD1, ZNF14, COL16A1, RABL2B, DUSP23, AMD1, MTTP, GRIA3, SENP3, SLC39A6,
OPA1, CXXC5, FBXO36, SP100, CEP85L, RBMS3, GUCY1A2, ETV5, LNPEP, PARD6G, STIM2, BBS7, ESM1, MRPL2, FSHB, MLF1, POGLUT1, ZNF260, SLIT3, CX3CR1, CRYBG2, GSPT1, C16orf46, ZNF780A, HINT1,
STK17A, SAXO1, TBCCD1, DENND1B, ST20-MTHFS, FAM135B, COL4A1, RIN2, PROSER2, KPNA2, RO60, MCF2, KL, NR3C1, SLC4A4, UVSSA, PEX3, ABCB5, RRAGD, ATP10B, NUP153, CBX8, EFHD1, RND3, C1orf94,
N4BP2L1, TMEM179B, FBXO48, KIF1C, DARS2, CTTNBP2, PFDN4, SNTN, PRKAA1, REDIC1, C1D, MTHFS, PPP6R2, PKN2, TIMM9, WDR26, CEP57, NPTX1, CENPH, KCNMB2, GDPD1, API5, TRAT1, LIMS1, WFDC8,
AVPR1A, TJP2, GNG12, CLDN18, FXN, TMEM68, SPAST, LONRF1, ABHD18, CRIPT, ZNF765, HTATIP2, SRD5A1, LRATD2, NET1, IRF6, SGTB, FCHSD2, UPF3A, DCPH1, RNMT, NDUFA5, OSBPL11, APPL1, NLGN3,
MMP2, FBXO38, GK5, ZNF792, LYPLAL1, CXCL5, PPP4R4, OR7A5, ZNF564, HIGD1A, MAT2B, CXorf38, RAB33B, PABIR2, DGKB, CHD4, RICTOR, CHSY3, UBA6, GASK1B, CDK17, DPPA4, ENTPD7, CREB1, TMEM9B,
AKR1D1, PLS1, JADE3, MS4A10, KIF23, NRG1, BCKDHB, FAM81B, DRD1, CEP104, SLC7A6, SMYD3, HAUS6, C9orf72, CASP2, DEFB132, ZNF248, PDIA6, PLIN5, CARNMT1, PAX9, TMPO, HMOX1, ZKSCAN5, ZKSCAN2,
ACVR2A, MYOM3, KTN1, SLC15A4, CELF4, CELF3, NCOA6, ERAP1, TMED2, ERLEC1, BRWD1, BCL2L15, NCAM2, UBE2E2, SSR1, PRMT2, PDHA1, TRIM59, DIP2C, ZNF490, USP3, MPPED2, WWP2, PHLDB2, YIPF5,
TPD52L3, SLC25A37, SYT4, AEN, OR7D2, CD2AP, CAMSAP2, SPOPL, ZNF200, PREPL, MCTS1, MED21, TXLNB, SPOCK1, HNRNPM, TNFRSF21, IGFL4, TENT5B, GOLM2, DDX20, SDF4, LCOR, GHR, BIRC5, NOVA1,
PJA1, TP53RK, BTN2A1, GASK1A, RPS6KC1, ZDHHC13, ZNF280D, GDA, ZNF554, GLS, MRPS26, CCDC93, MAGEB3, TTC21B, BRINP1, PLOD2, PAQR8, BAG5, KRT37, CREM, PCDH10, MAGEH1, THBD, ACER3, GALNT7,
PRPSAP1, SMIM7, PARP11, PPP1R12A, HOXD10, RNF149, CCNT2, ZNF558, SACS, SLC17A6, ETS1, SPART, RTN1, C2CD4A, NFKBIA, P3H4, EPHA2, CPA4, CFL2, ATF7IP, TSLIG3A, TUBE1, NUCLEOLIN, SAMD12, IP6K2,
CHORDC1, QDPR, CMIP, BORCS8, DNER, RAB18, PCDHB5, RBAK, CCNG2, NEDD9, RBM47, FBXL7, ERCC6, ELL, TMSB4Y
